# M1 macrophage, Liver, Liver Cancer

Organism: Homo sapiens
Source: CellMarker 2.0
Tissue: Liver
Condition: Liver Cancer

Marker genes (1):
- CD86 (CD86 molecule): experiment (PMID 32291396)

Cell Ontology: CL:0000863
Papers: Prognostic value of macrophage polarization markers in epithelial neoplasms and melanoma. A systematic review and meta-analysis. Modern pathology : an official journal of the United States and Canadian Academy 2020 (PMID 32291396)
